SMAD9 (SMAD family member 9)
Homo sapiens, ChEA3 tissue library, fibroblast

Content: genes co-expressed with the factor in samples of this tissue

Co-expressed genes (300):
AGBL1, FAM153CP, RAP2B, ARHGEF15, MYCBPAP, IZUMO1, CCDC198, PLA2G2D, GTF2IP7, CCDC180, GPR82, GNAI3, FADS6, USP9YP3, RP11-203F10.6, CSNK1A1, RWDD4P1, HAP1, RP11-34P1.1, PTGR2, FMC1, CTC-539A10.7, KCNE3, CSF3R, SCIMP,
IZUMO2, ABCA13, ZNF684, RP11-648O15.1, SLC48A1, CTD-2090I13.3, ARID5B, RNF222, GABRG3, IRAK1BP1, ZNF200, RP11-23E10.4, LRRD1, CYP3A43, PLEKHD1, RGS22, BTBD10P1, PPP1CB, MAP3K15, PRXL2C, HOGA1, TARM1, ZNF620, FBXO24, PAEP,
CTD-2550O8.5, SYK, LYRM2, AC005281.1, RPL21P66, CAPZA1, TCAM1P, RAB21, PDE6A, AC079834.1, RPL21P67, CTTN, SLC25A30, PSG10P, SLC13A5, ZNF490, HACE1, NOS2P3, SUN3, FPR1, GCNT4, CELP, DNAJC3, ASB18, PCDHA9,
PIGR, ADAM29, AC008565.1, MEFV, CNBD2, AC073065.3, CFAP97D1, RPL32P3, TLK1, RP1-315G1.1, CFAP107, LCLAT1, RP13-130D24.1, ACBD7, TMEM191C, RPS15AP11, RP11-111F16.2, RPS16P9, TTC22, CTD-3214H19.12, RPL30P12, TCEAL3, DYNLL1P7, TUBB2BP1, PHACTR2,
TBL1XR1, RP11-367G18.2, C12orf43, C6orf62, SPATS2, SERPINA10, FUT9, C5AR2, PINLYP, MARCKS, RP11-133K1.1, ASZ1, SRSF6, XKR4, RBMS3, GGT6, ARHGAP1, MIER1, OTUD6A, TMEM52B, ERO1A, RP11-307A17.2, NUDT19, RP11-85G20.2, TMEM33,
C2orf81, TRMT10B, FER1L5, SREK1IP1, CTC-425K20.1, PRSS40A, DPYSL2, TOB1, ACSM2A, PAFAH1B2, RP11-339B9.1, TASL, TRA2A, CTD-2521M24.4, TIMM23B, RPL36AP15, SAR1A, ACSL6, HYAL4, TRAPPC2, ZDHHC8BP, PRR27, EIF4EP2, IPO5P1, RP11-288E14.2,
TSPYL1, TCERG1L, PPEF1, DNAAF1, SMPD4P1, GUSBP5, CD84, IRAK4, SCARF1, RP11-371A22.1, ANKRD40, AXL, FAM227A, PDE4C, RIMKLA, RUNX1T1, PPP3CA, EEF1GP1, AC067945.3, CNOT9, CD44, CIITA, RP11-9D8.1, FOXL2NB, ANKDD1A,
SPN, GLRXP3, CHP1, HVCN1, SPCS2P4, SLC14A2, RP11-487I5.4, GRM7, FCRL2, RP11-294O2.1, CTD-2547L16.3, IPO7P2, RPL21P42, RPS6P20, ZNF605, MTCO3P21, THAP3, FHIT, BICC1, SLC23A3, DOCK5, TTC39C, CTD-2301A4.3, FTLP5, AC156455.2,
MRPS36P1, CCNB3P1, TCF23, TWSG1, CYP2B7P, RP11-64K7.1, RPL3P8, FBXO43, ZNF662, AC110926.4, RBBP4P1, ZC3H8, RP11-111M22.2, CRIPTO3, AP002962.1, FAM153B, UBE4A, HOOK2, LILRB5, DNASE1L3, TOR1AIP2, PRAM1, PABPC1P11, RP11-153I24.5, PTPN7,
PSME2P2, AC007325.1, USP3, SLC26A8, SNTB2, SLC30A7, PPP1R12A, APOC1P1, RP5-1000K24.2, TDRD12, PPP2R5C, CACUL1, NLRP12, ZNF716, RPL21P126, SFTPB, ONECUT3, PDS5B, WBP2NL, SEC22B, SMPD3, FKBP1C, CCDC144CP, PIP4K2A, DMBT1L1,
C8orf76, HTN3, SLC36A2, SCN11A, PTAFR, LYL1, MORN3, FUT2BP, AEBP2, DMC1, ZC3H12D, RP11-49K24.6, CCL22, TAPBP, MRPL47, RIPOR2, RNF223, RPL15P3, FAM171B, RBBP5, CABP4, ELOVL7, SLC36A3, HTR1D, GOLIM4,
COL28A1, EEF1A1P2, OPRD1, RP11-390M11.1, FAM227B, NBPF17P, MTND2P12, AARD, CDC20B, EEF1A1P36, FNIP1, KCNC2, FAAP24, RP11-515E23.1, LA16C-431H6.6, NMUR1, NEK5, CFAP221, SLC41A2, ABHD18, TNFRSF9, PPP5D1P, NOS1, GAPDHP71, HSP90AA6P
